GO0045214 sarcomere organization
Homo sapiens, miEAA, miRWalk GO mature

microRNAs (59):
- hsa-let-7b
- hsa-let-7b-5p
- hsa-miR-1-3p
- hsa-miR-10a-5p
- hsa-miR-10b-5p
- hsa-miR-1180-3p
- hsa-miR-122-5p
- hsa-miR-1226-3p
- hsa-miR-1227-3p
- hsa-miR-124-3p
- hsa-miR-125b-5p
- hsa-miR-128-3p
- hsa-miR-1303
- hsa-miR-1307-3p
- hsa-miR-133a-3p
- hsa-miR-138-5p
- hsa-miR-149-5p
- hsa-miR-155-5p
- hsa-miR-16-5p
- hsa-miR-181a-5p
- hsa-miR-183-5p
- hsa-miR-186-5p
- hsa-miR-18a-3p
- hsa-miR-192-5p
- hsa-miR-193b-3p
- hsa-miR-197-3p
- hsa-miR-21-5p
- hsa-miR-215-5p
- hsa-miR-221-3p
- hsa-miR-222-3p
- hsa-miR-25-3p
- hsa-miR-26a-5p
- hsa-miR-26b-5p
- hsa-miR-320a-3p
- hsa-miR-324-3p
- hsa-miR-324-5p
- hsa-miR-326
- hsa-miR-331-3p
- hsa-miR-335-5p
- hsa-miR-342-3p
- hsa-miR-34a-5p
- hsa-miR-361-5p
- hsa-miR-375-3p
- hsa-miR-423-5p
- hsa-miR-484
- hsa-miR-615-3p
- hsa-miR-615-5p
- hsa-miR-652-3p
- hsa-miR-744-5p
- hsa-miR-769-3p
- hsa-miR-769-5p
- hsa-miR-877-3p
- hsa-miR-877-5p
- hsa-miR-9-3p
- hsa-miR-92a-3p
- hsa-miR-935
- hsa-miR-98-5p
- hsa-miR-99b-3p
- hsa-miR-99b-5p
